Organism: Mus musculus
Source: CellMarker 2.0
Tissue: Bladder
Condition: normal

Marker genes (2):
- Upk 2: experiment (PMID 31239387)
- Upk 3a: experiment (PMID 31239387)

Cell type: Apical urothelial cell, Bladder
Papers: Ribonuclease 7 Shields the Kidney and Bladder from Invasive Uropathogenic Escherichia coli Infection. Journal of the American Society of Nephrology : JASN 2019 (PMID 31239387)
